Natural killer (NK) cells, Blood
Homo sapiens, singleCellBase

Subtypes: Natural killer (NK) cells progenitors; NK cells 1; NK cells 2; Activated NK cells; Adaptive Natural killer (NK) cells; CD56bright Natural killer (NK) cells; Inflamed Natural killer (NK) cells; Mature Natural killer (NK) cells; Terminal Natural killer (NK) cells; Transitional Natural killer (NK) cell
Papers: Massively parallel digital transcriptional profiling of single cells | Multiplexed quantification of proteins and transcripts in single cells | Changes in bone marrow innate lymphoid cell subsets in monoclonal gammopathy:target for IMiD therapy | dropClust:efficient clustering of ultra-large scRNA-seq data | GiniClust2:a cluster-aware, weighted ensemble clustering method for cell-type detection
Tissue: Blood

Markers, PMID 28091601 (1):
NKG7

Markers, PMID 28854175 (2):
- KIR3DL1 (killer cell immunoglobulin like receptor, three Ig domains and long cytoplasmic tail 1)
- NCAM1 (neural cell adhesion molecule 1)

Markers, PMID 29296884 (2):
CD3_, NCAM1

Markers, PMID 29361178 (6):
- CCL3 (C-C motif chemokine ligand 3)
- CD160 (CD160 molecule)
- CD247 (CD247 molecule)
- GNLY (granulysin)
- GZMB (granzyme B)
- NKG7 (natural killer cell granule protein 7)

Markers, PMID 29361178 (1):
ID2

Markers, PMID 29747686 (1):
- NCAM1 (neural cell adhesion molecule 1)

Markers, PMID 29747686 (1):
NCAM1

Markers, PMID 29921301 (4):
GZMB, GZMA, GNLY, NKG7

Markers, PMID 29921301 (2):
- GNLY (granulysin)
- NKG7 (natural killer cell granule protein 7)

Markers, PMID 29921301 (2):
GZMB NKG7

Markers, PMID 30016977 (2):
NKG7 GNLY

Markers, PMID 30068984 (29):
CD3D CD8A FGFBP2 CD3E LYAR GZMM CTSW KLRD1 PTPRCAP CD3G CCL5 GZMA GZMH GNLY CST7 CD2 HOPX CD8B PRF1 NKG7 GZMB CCL4 IL32 LCK CD52
PLAAT4 AC092580.4 EVL C12orf75

Markers, PMID 30250229 (1):
- GZMA (granzyme A)

Markers, PMID 30550791 (1):
- NKG7 (natural killer cell granule protein 7)

Markers, PMID 30564855 (11):
NCR3, KLRC1, GZMB, NKG7, B3GAT1, CCL5, KLRB1, NCR1, KLRD1, NCAM1, GNLY

Markers, PMID 30692607 (1):
NCAM1

Markers, PMID 31022373 (2):
GNLY, NKG7

Markers, PMID 31118283 (1):
NKG7

Markers, PMID 31118283 (1):
- NKG7 (natural killer cell granule protein 7)

Markers, PMID 31235963 (1):
NKG7

Markers, PMID 31235963 (1):
NKG7

Markers, PMID 31311800 (1):
- TYROBP (transmembrane immune signaling adaptor TYROBP)

Markers, PMID 31316748 (1):
GNLY

Markers, PMID 31332193 (2):
- GNLY (granulysin)
- NKG7 (natural killer cell granule protein 7)

Markers, PMID 31477722 (10):
- CCL3 (C-C motif chemokine ligand 3)
- FOS (Fos proto-oncogene, AP-1 transcription factor subunit)
- IER2 (immediate early response 2)
- JUNB (JunB proto-oncogene, AP-1 transcription factor subunit)
- MT2A (metallothionein 2A)
- NFKBIA (NFKB inhibitor alpha)
- NR4A2 (nuclear receptor subfamily 4 group A member 2)
- PTGDS (prostaglandin D2 synthase)
- TSPYL2 (TSPY like 2)
- ZFP36 (ZFP36 zinc finger CCCH-type)

Markers, PMID 31477722 (10):
CCL5 CD3E CD52 CD7 CORO1A KLRC2 KLRD1 S100A6 TMIGD2 VIM

Markers, PMID 31477722 (10):
CD44, GZMK, IL7R, LST1, LTB, SELL, SOX4, SPINK2, XCL1, XCL2

Markers, PMID 31477722 (10):
IFIT2, CCL4, CCL3L3, NFKBIZ, CCL3, CCL4L1, IFIT3, TNF, PMAIP1, CCL3L1

Markers, PMID 31477722 (10):
GZMB, S100A11, LGALS1, GZMA, ACTB, UCP2, MYOM2, SPON2, PRF1, FCGR3A

Markers, PMID 31477722 (10):
C12orf57, LINC00910, NORD3A, RNU12, RP11-386I14.4, SNORD3B-1, SNORD3B-2, SNORD3D, TMEM107, WDR74

Markers, PMID 31477722 (10):
- IFRD1 (interferon related developmental regulator 1)
- XCL2 (X-C motif chemokine ligand 2)
- XCL1 (X-C motif chemokine ligand 1)
- CLDND1 (claudin domain containing 1)
- RP11-277L2.4
- CD44 (CD44 molecule (IN blood group))
- KLRC1 (killer cell lectin like receptor C1)
- PIK3R1 (phosphoinositide-3-kinase regulatory subunit 1)
- CMC1 (C-X9-C motif containing 1)
- GZMK (granzyme K)

Markers, PMID 31610612 (7):
GNLY, CD8A, NCR1, GZMB, KIR2DL4, NCAM1, FCGR3A

Markers, PMID 31630146 (1):
NKG7

Markers, PMID 31719197 (1):
- KLRF1 (killer cell lectin like receptor F1)

Markers, PMID 31857391 (1):
NCAM1

Markers, PMID 31966074 (14):
- CCL5 (C-C motif chemokine ligand 5)
- CD8A (CD8 subunit alpha)
- CST7 (cystatin F)
- CTSW (cathepsin W)
- FGFBP2 (fibroblast growth factor binding protein 2)
- GNLY (granulysin)
- GZMA (granzyme A)
- GZMB (granzyme B)
- IFITM1 (interferon induced transmembrane protein 1)
- KLRB1 (killer cell lectin like receptor B1)
- KLRD1 (killer cell lectin like receptor D1)
- NKG7 (natural killer cell granule protein 7)
- PRF1 (perforin 1)
- SPON2 (spondin 2)

Markers, PMID 32023469 (1):
- NCR1 (natural cytotoxicity triggering receptor 1)

Markers, PMID 32023469 (1):
- NCR1 (natural cytotoxicity triggering receptor 1)

Markers, PMID 32034137 (6):
CST7, GZMA, HOPX, KLRD1, NKG7, PRF1

Markers, PMID 32034137 (6):
- CST7 (cystatin F)
- GZMA (granzyme A)
- HOPX (HOP homeobox)
- KLRD1 (killer cell lectin like receptor D1)
- NKG7 (natural killer cell granule protein 7)
- PRF1 (perforin 1)

Markers, PMID 32070398 (2):
FCGR3B, NCAM1

Markers, PMID 32070398 (2):
FCGR3B, NCAM1

Markers, PMID 32094169 (1):
- NKG7 (natural killer cell granule protein 7)

Markers, PMID 32103029 (8):
- FCGR3A (Fc gamma receptor IIIa)
- GNLY (granulysin)
- KLRB1 (killer cell lectin like receptor B1)
- KLRC1 (killer cell lectin like receptor C1)
- KLRD1 (killer cell lectin like receptor D1)
- KLRF1 (killer cell lectin like receptor F1)
- NCAM1 (neural cell adhesion molecule 1)
- NKG7 (natural killer cell granule protein 7)

Markers, PMID 32257537 (1):
CXCR3

Markers, PMID 32377375 (4):
KLRC1, KLRD1, KLRF1, NCAM1

Markers, PMID 32377375 (4):
KLRF1, NCAM1, KLRD1, KLRC1

Markers, PMID 32402279 (2):
- GNLY (granulysin)
- NKG7 (natural killer cell granule protein 7)

Markers, PMID 32415749 (4):
NKG7, GNLY, FCGR3A, NCAM1

Markers, PMID 32554932 (10):
- CCL4 (C-C motif chemokine ligand 4)
- CTSW (cathepsin W)
- KLRB1 (killer cell lectin like receptor B1)
- CCL3 (C-C motif chemokine ligand 3)
- CD7 (CD7 molecule)
- FGFBP2 (fibroblast growth factor binding protein 2)
- GNLY (granulysin)
- GZMB (granzyme B)
- NKG7 (natural killer cell granule protein 7)
- SPON2 (spondin 2)

Markers, PMID 32650816 (3):
- NKG7 (natural killer cell granule protein 7)
- GNLY (granulysin)
- CD8A (CD8 subunit alpha)

Markers, PMID 32692727 (6):
FFBP2, GNLY, GZMB, KLRB1, NKGT, PRF1

Markers, PMID 32707001 (6):
- FGFBP2 (fibroblast growth factor binding protein 2)
- GZMB (granzyme B)
- HBA1 (hemoglobin subunit alpha 1)
- KLRF1 (killer cell lectin like receptor F1)
- PRF1 (perforin 1)
- SPON2 (spondin 2)

Markers, PMID 32747814 (6):
- FCER1G (Fc epsilon receptor Ig)
- FCGR3A (Fc gamma receptor IIIa)
- GZMA (granzyme A)
- GZMB (granzyme B)
- GZMH (granzyme H)
- NKG7 (natural killer cell granule protein 7)

Markers, PMID 32764665 (4):
- TRGC1 (T cell receptor gamma constant 1)
- FCGR3A (Fc gamma receptor IIIa)
- PTPRC (protein tyrosine phosphatase receptor type C)
- NKG7 (natural killer cell granule protein 7)

Markers, PMID 32788748 (1):
KLRF1

Markers, PMID 32822091 (1):
- NCAM1 (neural cell adhesion molecule 1)

Markers, PMID 32841218 (2):
- GNLY (granulysin)
- NKG7 (natural killer cell granule protein 7)

Markers, PMID 32841340 (1):
IFNG

Markers, PMID 32978242 (2):
GZMH KLFR1

Markers, PMID 33155517 (9):
FCGR3A, FGFBP2, GZMB, KLRC1, KLRD1, NKG7, PRF1, SPON2, XCL2

Markers, PMID 33226961 (4):
CD14, CD79A, NKG7, PF4

Markers, PMID 33248817 (2):
GZMA, NKG7

Markers, PMID 33270695 (2):
GNLY, NKG7

Markers, PMID 33409501 (2):
CXCR4, NCAM1

Markers, PMID 33409501 (3):
CX3CR1 CCL3 NCAM1

Markers, PMID 33409501 (3):
NCAM1, SELL, IL7R
